# myo-inositol transport

Organism: Danio rerio
Source: Gene Ontology annotations
Aspect: biological process
Evidence codes: IBA biological aspect of ancestor; IEA electronic annotation

The directed movement of myo-inositol into, out of or within a cell, or between cells, by means of some agent such as a transporter or pore. Myo-inositol is 1,2,3,4,5/4,6-cyclohexanehexol, a growth factor for animals and microorganisms.

Genes annotated directly (3):
- slc2a13b (solute carrier family 2 member 13b): involved in, IBA
- slc5a3a (solute carrier family 5 member 3a): involved in, IEA
- slc5a3b (solute carrier family 5 member 3b): involved in, IEA

Identifier: GO:0015798
Synonyms: vitamin Bh transport
Parent terms: is a organic hydroxy compound transport
